GO term: tRNA 2-(methylsulfanyl)-N(6)-isopentenyladenosine(37) hydroxylase activity
Species: Pseudomonas aeruginosa PAO1
Database: Gene Ontology annotations
Description: Catalysis of the reaction: 2-methylsulfanyl-N(6)-dimethylallyladenosine(37) in tRNA + acceptor-H2 + O2 = N(6)-[(2E)-4-hydroxy-3-methylbut-2-en-1-yl]-2-(methylsulfanyl)adenosine(37) in tRNA + acceptor + H2O.
Identifier: GO:0045301
Synonyms: 2-methylthio-cis-ribozeatin hydroxylase activity; tRNA-(2-methylthio-N-6-(cis-hydroxy)isopentenyl adenosine)-hydroxylase activity; tRNA-(2-methylthio-N-6-(cis-hydroxy)isopentenyladenosine)-hydroxylase activity; tRNA-(ms2io6A)-hydroxylase activity
Parent terms: is a oxidoreductase activity, acting on paired donors, with incorporation or reduction of molecular oxygen; is a catalytic activity, acting on a tRNA
Aspect: molecular function
Evidence codes: IEA electronic annotation

Genes annotated directly (1):
- PA1790 (hypothetical protein): enables, IEA
